Phenotype: auxotrophy (arginine)
Species: Candida albicans SC5314
Database: Candida Genome Database phenotype annotations
Parent terms: is a auxotrophy

Genes whose perturbation gives this phenotype (4):
- ARG4 (argininosuccinate lyase): unspecified, unknown ploidy, classical genetics PMID:8194754; null, homozygous diploid, classical genetics, phenotype is also observed in the WO-1 background PMID:20737428; unspecified, unknown ploidy, classical genetics PMID:3519855
- ARG1 (argininosuccinate synthase): unspecified, unknown ploidy, classical genetics PMID:6358187
- ARG5,6 (bifunctional acetylglutamate kinase/N-acetyl-gamma-glutamyl-phosphate reductase): null, homozygous diploid, classical genetics PMID:10074081; null, homozygous diploid, classical genetics PMID:9043106; null, homozygous diploid, classical genetics PMID:10620776
- ARG100: unspecified, unknown ploidy, classical genetics PMID:8194754
